microRNA set: GO0017176 phosphatidylinositol n acetylglucosaminyltransferase activity
Species: Mus musculus
Database: miEAA, miRWalk GO mature

microRNAs (2):
mmu-miR-149-5p, mmu-miR-541-5p
